GO term: AMPylase activity
Species: Danio rerio
Database: Gene Ontology annotations
Description: Catalysis of the reaction: ATP + protein = diphosphate + adenylyl-protein; mediates the addition of an adenylyl (adenosine 5'-monophosphate; AMP group) to L-serine, L-threonine, and L-tyrosine residues in target proteins.
Identifier: GO:0070733
Synonyms: adenosine monophosphate-protein transferase activity
Parent terms: is a adenylyltransferase activity
Aspect: molecular function
Evidence codes: IEA electronic annotation; ISS sequence or structural similarity

Genes annotated directly (2):
- ficd (FIC domain protein adenylyltransferase): enables, IEA; ISS
- selenoo1 (selenoprotein O1): enables, IEA; ISS
